Organism: Gallus gallus
Source: Gene Ontology annotations
Aspect: biological process
Evidence codes: IEA electronic annotation; ISS sequence or structural similarity

Genes annotated directly (1):
- INHBB (inhibin beta B subunit): involved in, ISS; IEA

GO term: negative regulation of follicle-stimulating hormone secretion
Any process that stops, prevents, or reduces the frequency, rate or extent of the regulated release of follicle-stimulating hormone.
Identifier: GO:0046882
Synonyms: down regulation of follicle-stimulating hormone secretion; down-regulation of follicle-stimulating hormone secretion; downregulation of follicle-stimulating hormone secretion; negative regulation of follicle stimulating hormone secretion
Parent terms: is a negative regulation of gonadotropin secretion; is a regulation of follicle-stimulating hormone secretion
Regulates: negatively regulates follicle-stimulating hormone secretion
